Transcription factor: JRK (Jrk helix-turn-helix protein)
Species: Homo sapiens
Database: ChEA3 tissue library, colon
Content: genes co-expressed with the factor in samples of this tissue

Co-expressed genes (300):
IGSF5, PEX5L, CC2D2B, CDH9, CCDC180, TMC3, LRRC7, BMS1P22, METTL21EP, SYT16, LRRC37BP1, RP11-15B24.5, CFAP47, SUZ12P1, RP11-353N4.5, RP11-113D6.10, RPS3AP34, OR6F1, KHDRBS2, ANKRD20A17P, NR2E3, CDC50CP, FAM86B3P, XX-CR54.1, BP-2189O9.2,
CCDC200, ZC3H12B, ACSM4, SLC71A3P, RP11-340E6.1, ADAM20P1, ZNF154, CTD-2285G11.1, FAM182B, DPPA2P4, RP11-244E17.1, AC005154.7, AC010980.2, RP11-381O7.3, INSL6, LRRC77P, VDAC1P8, GTF2IP12, RP11-480I12.9, CEP164P1, SERHL2, PRIM2, KRTAP5-11, RP11-52B19.10, AGAP10P,
AC002429.5, RP11-726G1.1, EEF1DP7, AC000095.12, LINC00674, TUNAR, TTC6, RP5-1173I20.1, HOMER2, OR7E126P, CH17-472G23.2, OR5BT1P, RP11-755J8.1, RP1-274L7.4, GUSBP2, KRT6C, UBE2Q2P2, MYLK4, ZNF839, CYP2G1P, TCTN2, MLIP, HEATR4, RP11-440I14.4, LINC03124,
PAQR7, CTD-2311M21.2, RFPL2, TRMT44, GNRHR, IFT38, BRD3OS, ZNF705EP, AMZ1, MRPS31P5, PZP2P, PABPC1L2A, GNB5, LINC00431, ARIH2, RP1-283E3.4, ANKRD18DP, LRRC37B, AC007875.2, AC068279.3, CARD14, SSPOP, LIMD1, BMS1P2, CSPG4P10,
KIAA1614, KIF28P, BPIFB9P, ANKRD18CP, PKD2L2, AF001550.9, CCDC144NL, TMEM231, SEPTIN14P19, CSPG4P11, RP11-454P7.3, HCG22, BMS1P4, GRM3, RP11-182J1.14, KCNIP2, SCN1A, PARGP1, RBMY2NP, R3HDML, EIF4ENIF1, CR848007.2, RP11-167N24.3, SLC39A12, CCDC192,
HAPSTR1, DNAJB13, ZFP90, TNNI3K, ALX3, AC156455.2, TEX21P, LINC00680, ZNF778, ENPP7P1, CNIH3, ZC3H10, FER1L5, PXYLP1, SLC16A6P1, PGA5, RP5-1063M23.3, WEE2, POLR1HASP, RP11-586K12.13, CHRNA5, SMURF2P1, MYO1H, RP11-574E24.3, ZNF761,
DNM1P51, CASP8AP2, CSNK1G1, ADAMTS7P4, UBE2Q2P1, ANKRD20A2P, NPPA, SNX18P3, SLC68A1, CECR7, DFFBP1, RP11-252A24.2, LASP1NB, KLRA1P, RP11-23J9.7, CLEC20A, AGAP4, PFN1P10, RP13-33H18.1, ST3GAL1P1, RP11-55J15.2, AGAP5, SLX4, RP5-875O13.6, CYP4F23P,
BX004987.1, RSU1P2, AC007326.1, BMS1P1, AKR1C8, CCDC179, RAB40A, OR2C3, RP11-64D22.5, RP11-551L14.8, MTHFD1P1, RP11-402G3.3, RAB40AL, ZC3H6, AC009120.3, HMGB3P20, CSNK1A1P1, ANKRD18A, TAS2R12P, FAM238A, TDH, BP-21264C1.1, RP11-894J14.5, HMGB1P35, GOLGA8M,
AC010642.2, ULK4P2, IL21, RP11-260N14.1, GFAP, AC016582.2, RP11-508N22.9, L3MBTL1, CIMIP6, RP11-727A23.8, KCNK4, PFN1P4, RP11-690I21.3, ERCC4, HSFY2, TAC4, HAUS5, PKD1L3, RP11-1281K21.2, FRRS1L, AC004381.8, RP11-504P24.3, TSSK2, RP11-146B14.1, PRSS51,
TRIM26BP, RP11-553K23.2, RAB28P5, NBPF5P, SPNS1, TIMM23B, RFPL1, SERTAD4BP, TRIM17, STRIP1, MED28P7, RP5-937E21.8, BEAN1, RP11-1280N14.3, MOCS3, FAM231D, RP11-458D21.5, PFN1P6, RP11-50E11.2, ANKRD20A5P, ESRRAP2, SLC25A24P1, RP3-465N24.5, AC093642.5, ENPP7P2,
SCAMP1, BP-2171C21.2, PTCHD3P1, AC213203.1, RP5-1021I20.4, FAM161B, NFATC3, VPS11, XX-FW81066F1.2, RPL13P6, RP11-141C7.5, PDPR, RP11-795F19.5, FAM25BP, PFN1P3, PDZK1P1, CDRT15, RBFOX1, ERLEC1P1, CFAP70, BCORP1, RP11-403I13.9, OR2A1, RP11-453E17.3, LY6K,
DLGAP2, ACKR5, FBP2, RP11-392E22.5, RPSAP41, CCL27, PTPRVP, GAPDHS, GPR79P, ZNF337, BAALC, RP11-74M13.5, CDIPTOSP, RP11-23J9.6, RP11-403I13.4, ZNF969P, CD99P1, PFN1P8, SPDYE5, AC025263.3, RP11-106M3.2, CTD-2313N18.7, IFITM4P, RP11-369J21.13, RP11-266K4.1
